microRNA: mmu-miR-7008-3p
Species: Mus musculus
Database: DIANA-TarBase v9

Targets supported by HITS-CLIP (3):
Ccne2, Tnrc6a, Klhl42
